# tgfb1

Organism: Homo sapiens
Source: Harmonizome dataset GeneRIF Biological Term Annotations
Set type: biological term
Association: gene-biological term associations from literature-supported statements describing functions of genes
Measurement: association by literature curation

transforming growth factor, beta 1. This gene encodes a member of the transforming growth factor beta (TGFB) family of cytokines, which are multifunctional peptides that regulate proliferation, differentiation, adhesion, migration, and other functions in many cell types. Many cells have TGFB receptors, and the protein positively and negatively regulates many other growth factors. The secreted protein is cleaved into a latency-associated peptide (LAP) and a mature TGFB1 peptide, and is found in either a latent form composed of a TGFB1 homodimer, a LAP homodimer, and a latent TGFB1-binding protein, or in an active form composed of a TGFB1 homodimer. The mature peptide may also form heterodimers with other TGFB family members. This gene is frequently upregulated in tumor cells, and mutations in this gene result in Camurati-Engelmann disease.[provided by RefSeq, Oct 2009] (NCBI Entrez Gene Database, 7040)

Genes (67):
ABCB1, ACE, AGT, AKT1, ATM, BMP2, BMP4, BMP7, BRCA1, BRCA2, CDO1, CFTR, COL1A1, CREB1, CSF2, CXCL8, CYLD, EGF, ERCC2, FAS, FCGR2A, FGF2, FGF4, FGFR2, FOXP3,
GATA3, GSTP1, HGF, HMOX1, IGF1, IL10, IL18, IL6, ITGAV, KL, LTBP1, LUM, MIR130A, MIR34A, MIR663A, NFKB1, NOS2, NOX4, OTSC2, OTSC5, PF4, PIK3CD, PLTP, RELN, SMAD2,
SMAD3, SMAD7, SNAI1, SOD2, TGFB1, TGFB2, TGFB3, TGFBI, TGFBR1, TGFBR2, TGIF1, THBS1, TNF, TP53, VEGFA, WAS, XRCC1
